Organism: Canis lupus familiaris
Source: Gene Ontology annotations
Aspect: biological process
Evidence codes: IBA biological aspect of ancestor; IEA electronic annotation; ISS sequence or structural similarity

Genes annotated directly (3):
- TPM2 (tropomyosin 2): involved in, IBA
- A0A8I3NNI1: involved in, IBA
- CLCN1 (chloride voltage-gated channel 1): involved in, ISS; IEA

Genes annotated directly: involved in, IBA; IEA (11):
- LMOD1 (leiomodin 1)
- LMOD2 (leiomodin 2)
- LMOD3 (leiomodin 3)
- MYH1 (myosin heavy chain 1)
- MYH13 (myosin heavy chain 13)
- MYH2 (myosin heavy chain 2)
- MYH3 (myosin heavy chain 3)
- MYH4 (myosin heavy chain 4)
- MYH8 (myosin heavy chain 8)
- TMOD1 (tropomodulin 1)
- TMOD4 (tropomodulin 4)

Genes annotated directly: involved in, IEA (13):
- TMOD3 (tropomodulin 3)
- TTN (titin)
- CHRNB1 (cholinergic receptor nicotinic beta 1 subunit)
- TNNI1 (troponin I1, slow skeletal type)
- MYL11 (myosin light chain 11)
- TNNT2 (troponin T2, cardiac type)
- TNNT1 (troponin T1, slow skeletal type)
- TNNI2 (troponin I2, fast skeletal type)
- TNNI3 (troponin I3, cardiac type)
- TNNT3 (troponin T3, fast skeletal type)
- KCNIP2 (potassium voltage-gated channel interacting protein 2)
- CALD1 (caldesmon 1)
- GLRA1 (glycine receptor alpha 1)

Further genes annotated to more specific terms (69):
A0A8I3MQN7 A0A8I3P4I4 A0A8I3PYI8 ATP1B1 ATP2B4 BDKRB2 CACNA1D CACNA2D1 CACNB2 CASQ2 CHRNA1 CHRND CHRNG CSRP3 DLG1 EDN1 EDN2 EDN3 EDNRA EDNRB GAA GRK2 HTR1D HTR2B HTR7
KCNA5 KCNE2 KCNE3 KCNE5 KCNH2 KCNJ8 KCNMA1 KCNQ1 MAPK14 MB MYH14 MYH7 MYL2 MYL3 MYL4 MYLK MYLK2 NEUROG1 PGAM2 PKP2 PTGER3 RCSD1 ROCK2 RYR1 RYR2
RYR3 SCN10A SCN11A SCN1A SCN1B SCN2B SCN3B SCN5A SNTA1 STAC STAC2 SULF1 SULF2 SYNM TCAP TIFAB TNNC1 TPCN2 VPS54

GO term: muscle contraction
A process in which force is generated within muscle tissue, resulting in a change in muscle geometry. Force generation involves a chemo-mechanical energy conversion step that is carried out by the actin/myosin complex activity, which generates force through ATP hydrolysis.
Identifier: GO:0006936
Parent terms: is a muscle system process
Child terms with annotated genes: smooth muscle contraction (21); striated muscle contraction (59); muscle filament sliding (3)
